Gene set: cerebrovascular system
Species: Homo sapiens
Database: Harmonizome dataset TISSUES Text-mining Tissue Protein Expression Evidence Scores
Description: System pertaining to blood vessels in the brain. (BRENDA Tissue and Enzyme Source Ontology, BTO_0003840)
Set type: tissue
Association: protein-tissue associations from automated text-mining of biomedical literature
Measurement: association by text-mining

Genes (49):
HSPB2 GLA LDLR BEND3 REXO1L1P ARSB HSPB8 TMSB10 CRYAB DSE APP ANOS1 WAPL IAPP CD3D DAD1 DAXX MYOCD CALCA ITGB4 PNPLA2 KEAP1 PPIA FUT2 VWF
APOE KNG1 NAMPT EDN1 ACE2 SDC2 HMOX1 SRF GPI ITGA5 COL1A1 HTT NFE2L2 AGTR1 AGER IGFBP2 F8 ALB NPS COL1A2 CBS SCARB2 CD36 SCARB1
